# Taurine and hypotaurine metabolism

Organism: Mus musculus
Source: Enrichr library KEGG 2019 Mouse
Set type: genes taking part in a curated pathway
Resource: https://www.kegg.jp/

Genes (11):
- Cdo1 (cysteine dioxygenase 1, cytosolic)
- Gad1 (glutamate decarboxylase 1)
- Ggt7 (gamma-glutamyltransferase 7)
- Ggt1 (gamma-glutamyltransferase 1)
- Ado (2-aminoethanethiol dioxygenase)
- Ggt6 (gamma-glutamyltransferase 6)
- Gadl1 (glutamate decarboxylase-like 1)
- Ggt5 (gamma-glutamyltransferase 5)
- Csad (cysteine sulfinic acid decarboxylase)
- Baat (bile acid-Coenzyme A: amino acid N-acyltransferase)
- Gad2 (glutamic acid decarboxylase 2)
